# PD133186

Organism: Homo sapiens
Source: Probes & Drugs

Targets (4):
- ADRA1D (adrenoceptor alpha 1D): biochemical pActivity 6.78
- ADRA1B (adrenoceptor alpha 1B): biochemical pActivity 6.78
- ADRA1A (adrenoceptor alpha 1A): biochemical pActivity 6.77
- HTR1A (5-hydroxytryptamine receptor 1A): biochemical pActivity 10.19; cellular pActivity 7.9
